Organism: Mus musculus
Source: miEAA, GO Annotations indirect mature

microRNAs (8):
- mmu-miR-1954
- mmu-miR-181a-5p
- mmu-miR-425-5p
- mmu-miR-362-3p
- mmu-miR-466i-3p
- mmu-miR-223-3p
- mmu-miR-24-3p
- mmu-miR-329-3p

microRNA set: extension of a leading process involved in cell motility in cerebral cortex radial glia guided migration (GO:0021816)
